Organism: Homo sapiens
Source: miEAA, NPInter mature

microRNAs (1):
hsa-miR-532-3p

microRNA set: AC084125.4
